GO term: N-acetylglucosaminylphosphatidylinositol deacetylase activity
Species: Drosophila melanogaster
Database: Gene Ontology annotations
Description: Catalysis of the reaction: N-acetyl-D-glucosaminylphosphatidylinositol + H2O = D-glucosaminylphosphatidylinositol + acetate. This reaction is the second step of the biosynthesis of glycosylphosphatidylinositol (GPI), used to anchor various eukaryotic proteins to the cell-surface membrane.
Identifier: GO:0000225
Parent terms: is a hydrolase activity, acting on carbon-nitrogen (but not peptide) bonds, in linear amides; is a deacetylase activity
Aspect: molecular function
Evidence codes: IBA biological aspect of ancestor; IEA electronic annotation; ISS sequence or structural similarity

Genes annotated directly (1):
- PIG-L (Phosphatidylinositol glycan anchor biosynthesis class L): enables, IEA; ISS; IBA
